Transcription factor: CPXCR1 (CPX chromosome region candidate 1)
Species: Homo sapiens
Database: ChEA3, ARCHS4 co-expression library
Content: the 300 genes whose expression follows the factor's most closely across public RNA-seq samples

Co-expressed genes (300):
CEACAMP1, POLD2P1, LINC00265-3P, ARHGAP9, KRT16P3, RFPL4AP5, ACTN4P1, PHLDB3, SPATA31A6, OR2AI1P, GOLGA8G, INSYN2B, SLC22A24, OR10G9, RTL3, MTCYBP10, GOLGA8F, ST6GALNAC2P1, USP9YP11, MTCL1P1, CRYGA, MTHFR, JUND, ADM2, FOXS1,
DCAF8L2, OR4L1, KRT8P51, GOLGA8UP, ESRRAP2, DCAF4L1, SLC2AXP1, CYP4F44P, POLR2J2, HEXIM1, IGHV3-50, KCNG1, TFAP2E, DPP3P1, FAM47B, PPP1R26P2, OR1R1, OR52J2P, CBX1P3, PPP1R26P4, PPP2R2DP1, SALL4P6, RETREG2, REM1, NUTF2P2,
FAM218BP, KRT16P1, CGB1, KLF8P1, LLPHP1, OOSP1P1, OR52J3, TEX15, IGHVIII-67-2, HNRNPCP9, SIGLECL1, ANKRD34B, OR2T27, OR11H1, ELK1, KRT8P5, BAK1P2, VN1R25P, ZNF355P, TMPRSS11BNL, SPATA21, UBL5P3, OR10H3, ACP7, CDY6P,
OR4B2P, DRC11L, FEM1AP4, OR2J2, CDY5P, CDY9P, OR7C1, DPRXP6, LPA, OR4A11P, PPATP2, GTF2IRD2P1, OR4D6, SENP3, FAM170A, KCNC1, USP9YP27, HMGB3P19, ORAI2, OR52J1P, RIC3, VWA2, SNX18P13, HOMER2P1, OR1P1,
USP17L22, KRT8P17, CCNYL3, OR11H3P, OR10G4, TRIM51DP, OR10K1, RNF17, KRT8P10, ELOCP26, CTBP2P1, ZNF733P, VN1R37P, HHAT, OR10G8, KRTAP10-12, THAP12P6, OR4A2P, PCBP3, GCNT4, IL13RA2, LYZL1, MORC1, LY6G5C, NOC2LP1,
OR4Q1P, ZNF705D, MAGEC2, DUSP15, APLNR, KRT18P53, PLA2G4D, OR4F5, SLC9A3P3, OR10D4P, PTK7, SPATA31A3, DMRT1, PABPC1P12, NXF2, EEF1GP6, ELOA3BP, OR4A19P, NTF6G, VN1R34P, PHF2P2, OR5M3, RPL7L1P7, PAGE2, TSPYL5,
DIS3L2P1, OR4C15, POLR2J3, ZNF962P, GFI1, TIMP4, TRAV15, SLC35G4, MAGEA8, GCKR, CNBD1, USP17L24, USP17L25, USP17L26, POLG2, YBX1P9, EBF4, CCDC185, STK31, OR2T8, STK25P1, MTCO1P55, ZNF734P, GMPSP1, LAX1,
PRR21, GOLGA2P6, OR51H2P, PGK2, NF1P11, SLC25A1P3, USP17L6P, FAM86LP, OR4A6P, IGHV3OR16-13, CAGE1, H1-7, DDX50, TCP11, CALHM5, SPPL2C, OR6T1, VN1R8P, SLC20A1P1, OR4U1P, OR4X1, OR5G1P, VN1R9P, GPR146, DCDC2C,
HNRNPRP1, OR4A13P, ABCF2P2, OR5AC2, MGAT4D, RPL36AP35, TPM3P3, FOXN1, OR6C76, OR4A17P, LRRD1, OTOG, MAFA, ACTRT1, RBMXP2, FAM187B, HFM1, OR6D1P, ODF1, RPS11P1, EEF1A1P40, SPATA31A7, BHLHE23, OR5AS1, OR2G6,
PHKG1P2, PASD1, RPSAP6, RGS22, SDHCP3, BOD1L2, PRM2, ADIPOR2, HSPD1P10, OR4C16, ACTL7A, TULP2, LYSMD3, OR5A1, CYP3A5, PHF7, AKAP4, GK2, SPATA31D2P, SPATA8, OR5H7P, PCDH8P1, MAGEB6B, TPD52L3, SCART1,
KRT8P47, PRNT, NCBP3, CCNL2P1, HOXB13, GIGYF2, USP9YP33, OR2J4P, ACSBG2, POP4, OR52E6, MNT, TRAPPC2, ANKRD7, CST11, CENPVL3, MTCYBP31, ADAM30, SAPCD2P1, ZNF771, CLEC9A, GUSBP1, BICDL1, ZNF785, GOLGA6L6,
TRBV25OR9-2, SNX33P1, OR2AG2, BIN2P2, IGHVIII-82, FSCB, KIF26B, KCNJ5, OLA1P3, SLC52A1, SRPX2, BCO1, SLC30A3, SUMO1P1, SLC18A1, BCL2L2-PABPN1, SMCP, H2AC1, OR2M7, TDRD6, MROH2B, CST8, OR4A47, CBLL2, CCER1
